# Unstable alpha globin chain variant disease

Organism: Homo sapiens
Source: Orphanet rare diseases and associated genes

Associated genes (2):
- HBA1 (hemoglobin subunit alpha 1): disease-causing germline mutation(s), PMID:28696843
- HBA2 (hemoglobin subunit alpha 2): disease-causing germline mutation(s), PMID:25212678

Identifier: ORPHA:707789
Parent terms: is a Alpha-thalassemia and related disorders
